aster defective early emb WBPhenotype:0001110
Caenorhabditis elegans, WormEnrichr library RNAi Phenotypes WormBase 2018

Set type: genes associated with a phenotype

Genes (11):
air-2 cyk-3 goa-1 gpa-16 gpr-1 gpr-2 lin-5 nxt-1 sur-6 tac-1 txdc-9
